cfa-miR-193a
Canis lupus familiaris, miRDB v6.0

Method: targets predicted by MirTarget, scored from 50 to 100; a score above 80 is most likely real

Predicted targets, score 80 to 90 (13):
ARPP21, CASP8AP2, KATNAL2, KIAA1210, PBLD, PFKFB1, PPP1R12C, SLC25A40, SLC30A5, SRSF10, TMTC3, ZNF662, ZNF827

Predicted targets, score 90 to 100 (9):
- ACVR1 (activin A receptor type 1)
- CC2D2A (coiled-coil and C2 domain containing 2A)
- CEP57 (centrosomal protein 57)
- GTF2E1 (general transcription factor IIE subunit 1)
- HERC3 (HECT and RLD domain containing E3 ubiquitin protein ligase 3)
- RAB5IF (RAB5 interacting factor)
- SHMT1 (serine hydroxymethyltransferase 1)
- SYNM (synemin)
- UBE2D2 (ubiquitin conjugating enzyme E2 D2)

Transcript models since retired from RefSeq, score 80 or more (48):
XM_005616682, XM_005617256, XM_005618570, XM_005618945, XM_005620142, XM_005620597, XM_005622834, XM_005629271, XM_005629272, XM_005629273, XM_005633772, XM_005634318, XM_005634319, XM_005634320, XM_005635278, XM_005639080, XM_005639081, XM_005639082, XM_005639083, XM_005639084, XM_005639085, XM_005639086, XM_005639087, XM_005639088, XM_005639089,
XM_005640195, XM_014106735, XM_014109022, XM_014109749, XM_014109946, XM_014111870, XM_014111987, XM_014111988, XM_014111989, XM_014111991, XM_014111992, XM_014111993, XM_014112596, XM_014112597, XM_014112598, XM_014112599, XM_014116229, XM_014119583, XM_014119584, XM_544049, XM_549615, XM_849744, XM_860764
